Organism: Homo sapiens
Source: DGIdb

Targets (4):
- BAZ2B (bromodomain adjacent to zinc finger domain 2B): DTC
- KDM4A (lysine demethylase 4A): DTC
- L3MBTL1 (L3MBTL histone methyl-lysine binding protein 1): DTC
- MAPT (microtubule associated protein tau): DTC

Compound: NSC-175743
